# primary autosomal recessive microcephaly 9

Organism: Rattus norvegicus
Source: Alliance of Genome Resources disease annotations
Evidence codes: IEA electronic annotation

A primary autosomal recessive microcephaly characterized by head circumference more than 3 standard deviations below the age- and sex-matched population mean and impaired intellectual development, with no other associated malformations and with no apparent etiology that has material basis in homozygous or compound heterozygous mutation in the CEP152 gene on chromosome 15q21.

Associated genes (1):
- Cep152 (centrosomal protein 152): implicated via orthology, IEA based on CEP152 (Hsa)

Identifier: DOID:0070292
Synonyms: MCPH9
Parent terms: is a autosomal recessive primary microcephaly
